Organism: Homo sapiens
Source: Enrichr library Rare Diseases AutoRIF ARCHS4 Predictions
Set type: genes associated with a disease
Resource: https://amp.pharm.mssm.edu/geneshot/

Genes (200):
NFE2L1, SRRM2, DHX38, PSMD3, MTOR, CCAR2, ZC3H7B, ATP2A2, ATXN2L, SLC7A1, TAOK2, GATAD2A, SEC61A1, LARP1, DAG1, AKT1S1, CLUH, CDK16, HNRNPUL1, PPP6R1, NOP9, TRIP12, PRRC2B, SUPT6H, MTA1,
MAZ, GBF1, SRCAP, SYMPK, CNOT3, PTK7, TNPO2, HTT, CALR, NOMO2, ARFGAP1, YBX1, SEC16A, HDGF, SNRNP200, UBTF, DIDO1, AP3D1, ABL1, HNRNPU, HYOU1, MPRIP, MFN2, USP19, UBE3C,
GCN1, ZDHHC5, PRPF19, SENP3, DYNC1H1, ERF, ATN1, ACIN1, TRRAP, PKD1P1, ILF3, SMARCD1, SLC4A2, GPR107, RAD23B, AKT1, TCF20, SLC12A4, CENPB, CDC42BPB, DVL1, FUBP3, LMNB1, RANGAP1, LMNB2,
KPNB1, SMG5, TRAF7, RNF40, WNK1, ANKRD52, SCRIB, PRKCSH, SLC39A7, PRR12, SKI, BAG6, LRP5, NSD2, MLEC, MYBBP1A, DCAF15, KHSRP, ASXL1, EP400, EIF3B, ATRN, VARS1, NOMO1, PTPN23,
MINK1, SREBF2, SRRT, PTPN11, SETD1A, PTBP1, U2AF2, DVL3, PPP5C, NDST1, BLTP2, KDM5C, LRRC59, GTF3C1, MLLT1, INCENP, CHD4, ICMT, TMEM63B, CAD, SLC1A5, GNB1, NPLOC4, PCYT2, CARM1,
KIF1C, PTPA, MEGF8, CLPTM1, HNRNPL, CHERP, UPF1, HUWE1, PRRC2A, SEPTIN9, FBXL19, FAM168B, PBX2, BTBD2, SSRP1, ANAPC2, SBF1, GLYR1, ATXN7L3, MAP4, TRIM28, ARHGAP35, SPINDOC, HNRNPA3, ZNF777,
NEURL4, CSNK1G2, LONP1, STRN4, DDB1, RP11-958N24.1, DAZAP1, ZNF598, POLR2A, ACTN4, ZNF768, CIZ1, PLCG1, UBFD1, EEF2, EIF4G1, CNOT1, NCOR2, ATAD3A, CIC, GANAB, SCAF1, CTB-50L17.10, SF1, DHX37,
KIFC1, NUP153, NACC1, PHRF1, SMPD4, HIRA, DDX42, HDLBP, USP5, BCAR1, HCFC1, MOGS, INPPL1, IPO7, UBR4, POM121, PRPF8, NELFB, MCM3AP, PKP4, INTS1, EPB41L2, REXO1, TAF15, KLC2

Gene set: Wolf-Hirschhorn syndrome
